Phenotype: myosin filament
Species: Drosophila melanogaster
Database: FlyBase phenotype annotations (phenotypic class, or the anatomical structure affected)

Genes whose perturbation gives this phenotype (4):
- Cf2 (Chorion factor 2): Cf2<KG08941-R3> PMID:20520827; Cf2<c04624> PMID:20520827
- Mhc (Myosin heavy chain): Mhc<1> PMID:12927543; Mhc<5> PMID:18820447
- up (upheld): up<1> PMID:17603127
- Dys (Dystrophin): Dys<E6> (third instar larval stage) PMID:17543506
